Organism: Homo sapiens
Source: Human Phenotype Ontology gene annotations

Genes with this phenotype in their diseases (37):
- BAZ1B (bromodomain adjacent to zinc finger domain 1B): Williams syndrome (ORPHA:904, frequent)
- BUD23 (BUD23 rRNA methyltransferase and ribosome maturation factor): Williams syndrome (ORPHA:904, frequent)
- CCNQ (cyclin Q): syndactyly-telecanthus-anogenital and renal malformations syndrome (OMIM:300707, 1/6)
- CLIP2 (CAP-Gly domain containing linker protein 2): Williams syndrome (ORPHA:904, frequent)
- DDX6 (DEAD-box helicase 6): intellectual developmental disorder with impaired language and dysmorphic facies (OMIM:618653, 1/4)
- DNAJC30 (DnaJ heat shock protein family (Hsp40) member C30): Williams syndrome (ORPHA:904, frequent)
- DYRK1A (dual specificity tyrosine phosphorylation regulated kinase 1A): Intellectual disability syndrome due to a DYRK1A point mutation (ORPHA:464311, very rare)
- EIF4H (eukaryotic translation initiation factor 4H): Williams syndrome (ORPHA:904, frequent)
- ELN (elastin): Williams syndrome (ORPHA:904, frequent); Williams-Beuren syndrome (OMIM:194050)
- FANCD2 (FA complementation group D2): Fanconi anemia complementation group D2 (OMIM:227646, 4/29)
- FANCF (FA complementation group F): Fanconi anemia complementation group F (OMIM:603467, 2/3)
- FGFR1 (fibroblast growth factor receptor 1): encephalocraniocutaneous lipomatosis (OMIM:613001)
- FKBP6 (FKBP prolyl isomerase family member 6 (inactive)): Williams syndrome (ORPHA:904, frequent)
- GNB2 (G protein subunit beta 2): neurodevelopmental disorder with hypotonia and dysmorphic facies (OMIM:619503, 1/12)
- GTF2I (general transcription factor IIi): Williams syndrome (ORPHA:904, frequent)
- GTF2IRD1 (GTF2I repeat domain containing 1): Williams syndrome (ORPHA:904, frequent)
- GTF2IRD2 (GTF2I repeat domain containing 2): Williams syndrome (ORPHA:904, frequent)
- LIMK1 (LIM domain kinase 1): Williams syndrome (ORPHA:904, frequent)
- MED16 (mediator complex subunit 16): Guillouet-Gordon syndrome (OMIM:621220, 1/1)
- METTL27 (methyltransferase like 27): Williams syndrome (ORPHA:904, frequent)
- MLXIPL (MLX interacting protein like): Williams-Beuren syndrome (OMIM:194050)
- MNX1 (motor neuron and pancreas homeobox 1): Currarino syndrome (ORPHA:1552, occasional)
- NCF1 (neutrophil cytosolic factor 1): Williams syndrome (ORPHA:904, frequent)
- PALB2 (partner and localizer of BRCA2): Fanconi anemia complementation group N (OMIM:610832, 1/7)
- PUF60 (poly(U) binding splicing factor 60): Intellectual disability-cardiac anomalies-short stature-joint laxity syndrome (ORPHA:508498, occasional); 8q24.3 microdeletion syndrome (ORPHA:508488, occasional)
- RAD51 (RAD51 recombinase): Fanconi anemia complementation group R (OMIM:617244, 1/1)
- RFC2 (replication factor C subunit 2): Williams syndrome (ORPHA:904, frequent)
- RTTN (rotatin): Microcephalic cortical malformations-short stature due to RTTN deficiency (ORPHA:468631, occasional)
- SLX4 (SLX4 structure-specific endonuclease subunit): Fanconi anemia complementation group P (OMIM:613951, occasional)
- STRA6 (signaling receptor and transporter of retinol STRA6): microphthalmia, syndromic 9 (OMIM:601186, 1/3)
- STX1A (syntaxin 1A): Williams syndrome (ORPHA:904, frequent)
- TBL2 (transducin beta like 2): Williams syndrome (ORPHA:904, frequent)
- TMEM270 (transmembrane protein 270): Williams syndrome (ORPHA:904, frequent)
- VPS37D (VPS37D subunit of ESCRT-I): Williams syndrome (ORPHA:904, frequent)
- WAC (WW domain containing adaptor with coiled-coil): Facial dysmorphism-developmental delay-behavioral abnormalities syndrome due to WAC point mutation (ORPHA:466950, occasional)
- ZEB2 (zinc finger E-box binding homeobox 2): Mowat-Wilson syndrome due to monosomy 2q22 (ORPHA:261537, occasional); Mowat-Wilson syndrome due to a ZEB2 point mutation (ORPHA:261552, occasional)
- ZMYM2 (zinc finger MYM-type containing 2): neurodevelopmental-craniofacial syndrome with variable renal and cardiac abnormalities (OMIM:619522, 1/19)

Genes in whose patients this phenotype was looked for and not seen (2):
- KDM6A (lysine demethylase 6A): Kabuki syndrome 1 (OMIM:147920, 0/4)
- KMT2D (lysine methyltransferase 2D): Kabuki syndrome 1 (OMIM:147920, 0/4)

Phenotype: Pelvic kidney
A developmental defect in which a kidney is located in an abnormal anatomic position within the pelvis.
Identifier: HP:0000125
Synonyms: Sacral kidney
Parent terms: is a Ectopic kidney
